Organism: Homo sapiens
Source: Probes & Drugs

Targets (5):
- FTL (ferritin light chain): biochemical pActivity 4.3
- MAPT (microtubule associated protein tau): biochemical pActivity 4.7
- POLB (DNA polymerase beta): biochemical pActivity 4.05
- KDM4E (lysine demethylase 4E): biochemical pActivity 4.4
- SKA: biochemical pActivity 5.29

Compound: WAY-296892
